# Z4.aap

Organism: Caenorhabditis elegans
Source: Alliance of Genome Resources curated wild-type expression

post-embryonic cell of pedigree Z4.aap

Genes expressed here (3):
- hlh-2 (Helix-loop-helix protein hlh-2): (Nematoda Life Stage, in situ reporter) PMID:14701877; (Nematoda Life Stage, in situ reporter) PMID:26159995
- lin-12 (lin-12/Notch intracellular domain): (Nematoda Life Stage, in situ reporter) PMID:8647389
- nhr-67 (Nuclear hormone receptor family member nhr-67): (Nematoda Life Stage, in situ reporter) PMID:21718694

Identifier: WBbt:0007707
Parent terms: is a Z1.ppx/Z4.aax
